# PMC10938947__F4

Organism: Homo sapiens
Source: Harmonizome dataset PFOCR Pathway Figure Associations 2024
Set type: pathway
Association: protein-pathway associations extracted from figures in published literature
Measurement: association by literature curation

Introduction of pathways related to bone regeneration, like BMP/TGFBsignaling pathway (Pathway Figure Optical Character Recognition, )

Genes (9):
- MSC (musculin)
- SMAD1 (SMAD family member 1)
- SMAD2 (SMAD family member 2)
- SMAD3 (SMAD family member 3)
- SMAD4 (SMAD family member 4)
- SMAD5 (SMAD family member 5)
- SMAD6 (SMAD family member 6)
- SMAD7 (SMAD family member 7)
- TAB1 (TGF-beta activated kinase 1 (MAP3K7) binding protein 1)

Study: PMC10938947
Link: https://pfocr.wikipathways.org/figures/PMC10938947__F4.html
